# PD169474

Organism: Homo sapiens
Source: Probes & Drugs

Targets (19):
- PSMA2 (proteasome 20S subunit alpha 2): biochemical pActivity 7.86
- PSMA5 (proteasome 20S subunit alpha 5): biochemical pActivity 7.86
- PSMB7 (proteasome 20S subunit beta 7): biochemical pActivity 7.86
- PSMA3 (proteasome 20S subunit alpha 3): biochemical pActivity 7.86
- PSMA7 (proteasome 20S subunit alpha 7): biochemical pActivity 7.86
- PSMB6 (proteasome 20S subunit beta 6): biochemical pActivity 7.86
- PSMA4 (proteasome 20S subunit alpha 4): biochemical pActivity 7.86
- PSMB4 (proteasome 20S subunit beta 4): biochemical pActivity 7.86
- PSMB9 (proteasome 20S subunit beta 9): biochemical pActivity 7.86
- PSMB8 (proteasome 20S subunit beta 8): biochemical pActivity 7.86
- PSMB10 (proteasome 20S subunit beta 10): biochemical pActivity 7.86
- PSMA1 (proteasome 20S subunit alpha 1): biochemical pActivity 7.86
- PSMB3 (proteasome 20S subunit beta 3): biochemical pActivity 7.86
- PSMB11 (proteasome subunit beta 11): biochemical pActivity 7.86
- PSMA6 (proteasome 20S subunit alpha 6): biochemical pActivity 7.86
- PSMA8 (proteasome 20S subunit alpha 8): biochemical pActivity 7.86
- PSMB5 (proteasome 20S subunit beta 5): biochemical pActivity 7.86
- PSMB1 (proteasome 20S subunit beta 1): biochemical pActivity 7.86
- PSMB2 (proteasome 20S subunit beta 2): covalent; biochemical pActivity 7.86
